Gene list: PMC7059712-40478 2020 907 MOESM4 ESM.xlsx-E F M 65 Vs 30 down-F65 Vs F30 Down
Species: Homo sapiens
Database: Enrichr library Rummagene signatures
Study: PMC7059712
Set type: gene sets mined from supplementary tables of open-access papers
Resource: https://rummagene.com/

Labelled down (76):
- NEUROD6 (neuronal differentiation 6)
- FGF12 (fibroblast growth factor 12)
- PPEF1 (protein phosphatase with EF-hand domain 1)
- CA4 (carbonic anhydrase 4)
- DGKB (diacylglycerol kinase beta)
- DCLK1 (doublecortin like kinase 1)
- CRYM (crystallin mu)
- TMEM158 (transmembrane protein 158)
- GABRA1 (gamma-aminobutyric acid type A receptor subunit alpha1)
- CHGB (chromogranin B)
- SCN3B (sodium voltage-gated channel beta subunit 3)
- TOX3 (TOX high mobility group box family member 3)
- MAN1A1 (mannosidase alpha class 1A member 1)
- ATP2B2 (ATPase plasma membrane Ca2+ transporting 2)
- HMGCS1 (3-hydroxy-3-methylglutaryl-CoA synthase 1)
- DYRK2 (dual specificity tyrosine phosphorylation regulated kinase 2)
- FABP3 (fatty acid binding protein 3)
- PRKCB (protein kinase C beta)
- GAP43 (growth associated protein 43)
- NCALD (neurocalcin delta)
- PTPRR (protein tyrosine phosphatase receptor type R)
- WIF1 (Wnt inhibitory factor 1)
- BDNF (brain derived neurotrophic factor)
- CCK (cholecystokinin)
- CNR1 (cannabinoid receptor 1)
- TRIB2 (tribbles pseudokinase 2)
- SCG2 (secretogranin II)
- STYK1 (STY kinase 1)
- ITFG1 (integrin alpha FG-GAP repeat containing 1)
- TAC1 (tachykinin precursor 1)
- COL5A2 (collagen type V alpha 2 chain)
- DCAF6 (DDB1 and CUL4 associated factor 6)
- PRKCD (protein kinase C delta)
- FRZB (frizzled related protein)
- NNAT (neuronatin)
- KCNK1 (potassium two pore domain channel subfamily K member 1)
- SLN (sarcolipin)
- EPHA5 (EPH receptor A5)
- PTPRO (protein tyrosine phosphatase receptor type O)
- RIT2 (Ras like without CAAX 2)
- CXADR (CXADR cell adhesion molecule)
- RGS4 (regulator of G protein signaling 4)
- ADAMTS3 (ADAM metallopeptidase with thrombospondin type 1 motif 3)
- ANO3 (anoctamin 3)
- GGCT (gamma-glutamylcyclotransferase)
- EPHA4 (EPH receptor A4)
- ADRA1D (adrenoceptor alpha 1D)
- NRN1 (neuritin 1)
- GRM3 (glutamate metabotropic receptor 3)
- B3GNT2 (UDP-GlcNAc:betaGal beta-1,3-N-acetylglucosaminyltransferase 2)
- CRHBP (corticotropin releasing hormone binding protein)
- ENC1 (ectodermal-neural cortex 1)
- NELL1 (neural EGFL like 1)
- MN1 (MN1 proto-oncogene, transcriptional regulator)
- PAK5 (p21 (RAC1) activated kinase 5)
- PLK2 (polo like kinase 2)
- HTR2A (5-hydroxytryptamine receptor 2A)
- RBP4 (retinol binding protein 4)
- HPCA (hippocalcin)
- GNG3 (G protein subunit gamma 3)
- DIO2 (iodothyronine deiodinase 2)
- WSB2 (WD repeat and SOCS box containing 2)
- KIF21B (kinesin family member 21B)
- ARL4C (ARF like GTPase 4C)
- KCNIP1 (potassium voltage-gated channel interacting protein 1)
- CDH12 (cadherin 12)
- B3GALT2 (beta-1,3-galactosyltransferase 2)
- PPM1E (protein phosphatase, Mg2+/Mn2+ dependent 1E)
- NPY (neuropeptide Y)
- NPTXR (neuronal pentraxin receptor)
- DUSP6 (dual specificity phosphatase 6)
- CACNG3 (calcium voltage-gated channel auxiliary subunit gamma 3)
- SLC30A9 (solute carrier family 30 member 9)
- ITPKA (inositol-trisphosphate 3-kinase A)
- NLK (nemo like kinase)
- PTGS2 (prostaglandin-endoperoxide synthase 2)
